# guanine transmembrane transporter activity

Organism: Arabidopsis thaliana
Source: Gene Ontology annotations
Aspect: molecular function
Evidence codes: IBA biological aspect of ancestor; IDA direct assay

Enables the transfer of guanine, 2-amino-6-hydroxypurine, from one side of a membrane to the other.

Genes annotated directly (2):
- NAT12 (nucleobase-ascorbate transporter 12): enables, IDA PMID:25135661; IBA
- PDE135 (Xanthine/uracil permease family protein): enables, IDA PMID:25135661; IBA

Identifier: GO:0015208
Parent terms: is a purine nucleobase transmembrane transporter activity
